hereditary sensory and autonomic neuropathy type 2A
Homo sapiens, Alliance of Genome Resources disease annotations

A hereditary sensory and autonomic neuropathy type 2 characterized by progressive sensory neuropathy with onset in childhood that has material basis in homozygous or compound heterozygous mutation in the HSN2 isoform of the WNK1 gene on chromosome 12p13.

Identifier: DOID:0070155
Synonyms: acroosteolysis, Giaccai type; hereditary sensory and autonomic neuropathy, type IIA; hereditary sensory neuropathy, type IIA; HSAN2A; HSAN IIA; HSN2A
Parent terms: is a hereditary sensory and autonomic neuropathy type 2
Evidence codes: IAGP association of genotype and phenotype

Associated genes (1):
- WNK1 (WNK lysine deficient protein kinase 1): implicated, IAGP
